# intestinal bulb

Organism: Danio rerio
Source: ZFIN single-gene phenotypes, by affected structure or process
Aspect: zebrafish anatomy

The bulbous anteriormost portion of the intestine has the most digestive enzymes and the greatest epithelial surface area.

Genes whose perturbation gives this phenotype (42):
- ahctf1 (AT-hook containing transcription factor 1): (enterocyte decreased amount) ahctf1<ti262c/ti262c>; vu16Tg ZDB-PUB-090406-2
- aldh1a2 (aldehyde dehydrogenase 1 family, member A2): (hypoplastic) aldh1a2<i26/i26> ZDB-PUB-050623-9
- apc (APC regulator of WNT signaling pathway): (hypoplastic) apc<hu745/hu745> ZDB-PUB-050623-9
- axin1 (axin 1): (epithelial cell increased amount) axin1<tm213/tm213> ZDB-PUB-101011-48
- cdx1b (caudal type homeobox 1 b): (morphology) WT + MO2-cdx1b ZDB-PUB-080924-3; (microvillus decreased length) WT + MO1-cdx1b ZDB-PUB-090309-11; (enterocyte decreased amount) WT + MO1-cdx1b ZDB-PUB-090309-11; 4 more
- celsr1a (cadherin EGF LAG seven-pass G-type receptor 1a): (decreased circumference) celsr1a<t31786/t31786> (TU) ZDB-PUB-200128-13
- cldn15a (claudin 15a): (structure) AB + MO1-cldn15a ZDB-PUB-070726-15
- clmpa (CXADR like cell adhesion molecule a): (decreased length) AB + MO3-clmpa ZDB-PUB-250109-172
- dhrs9 (dehydrogenase/reductase 9): (hypoplastic) WT + MO2-dhrs9 ZDB-PUB-050623-9
- dhx15 (DEAH-box helicase 15): (unlumenized) dhx15<zf3775/zf3775> (AB) ZDB-PUB-230213-23
- dnmt1 (DNA methyltransferase 1): (enteric neuron decreased amount) dnmt1<s904/s904> ZDB-PUB-200515-13
- eed (embryonic ectoderm development): (structure) eed<ul4/ul4> (TU) ZDB-PUB-211129-62; (morphology) eed<ul4/ul4> (TU) ZDB-PUB-211129-62; (decreased thickness) eed<ul4/ul4> (TU) ZDB-PUB-211129-62; 1 more
- ercc2 (ERCC excision repair 2, TFIIH core complex helicase subunit): (decreased amount) ercc2<whu312/whu312> ZDB-PUB-220907-37
- esf1 (ESF1 nucleolar pre-rRNA processing protein): (morphology) esf1<ouc5/ouc5> (TU) ZDB-PUB-180804-5; (morphology) esf1<ouc3/ouc3> (TU) ZDB-PUB-180804-5; (morphology) esf1<ouc4/ouc4> (TU) ZDB-PUB-180804-5
- fbxw4 (F-box and WD repeat domain containing 4): (inflamed) fbxw4<dhiD1Tg/dhiD1Tg> ZDB-PUB-090622-8; (inflamed) fbxw4<dhiD2Tg/dhiD2Tg> ZDB-PUB-090622-8; (inflamed) fbxw4<dhi2058Tg/dhi2058Tg> ZDB-PUB-090622-8
- hhex (hematopoietically expressed homeobox): (decreased thickness) hhex<s721/s721>; s870Tg ZDB-PUB-191108-32; (spatial pattern) hhex<zju16/zju16> ZDB-PUB-181115-13
- hnf1ba (HNF1 homeobox Ba): (structure) hnf1ba<hi2169Tg/hi2169Tg> ZDB-PUB-070726-15
- id2a (inhibitor of DNA binding 2a): (decreased size) WT + MO1-id2a ZDB-PUB-150530-4
- klf4 (KLF transcription factor 4): (goblet cell decreased amount) AB + MO1-klf4 + MO2-klf4 ZDB-PUB-110629-13
- ltv1 (LTV1 ribosome biogenesis factor): (enteroendocrine cell decreased amount) ltv1<swu54/swu54> (TU) ZDB-PUB-211026-10; (enteroendocrine cell decreased distribution) ltv1<swu54/swu54> (TU) ZDB-PUB-211026-10
- mapk7 (mitogen-activated protein kinase 7): (increased distribution) mapk7<syu501/syu501> (AB) ZDB-PUB-230601-34
- med24 (mediator complex subunit 24): (neuron decreased amount) med24<w24/w24> ZDB-PUB-151222-17; (has fewer parts of type enteric neuron) med24<w24/w24> ZDB-PUB-151222-17
- meis3 (myeloid ecotropic viral integration site 3): (left side mislocalised) AB + MO1-meis3 ZDB-PUB-150912-13; (enteric neuron decreased amount) AB + MO1-meis3 ZDB-PUB-150912-13; (anatomical region increased distribution) AB + MO1-meis3 ZDB-PUB-150912-13; 2 more
- mst1 (macrophage stimulating 1): (granulocyte increased amount) mst1<t34230/t34230> ZDB-PUB-141030-3
- myd88 (MYD88 innate immune signal transduction adaptor): (peptide hormone secreting cell decreased amount) WT + MO2-myd88 ZDB-PUB-180225-2
- myo1b (myosin IB): (cell decreased amount) myo1b<idv11/idv11> (TL) ZDB-PUB-241206-2; (decreased size) myo1b<idv11/idv11> (TL) ZDB-PUB-241206-2; (decreased size) TL + MO2-myo1b ZDB-PUB-241206-2; 1 more
- myoc (myocilin): (enterocyte absent) myoc<ucl2/ucl2> (AB) ZDB-PUB-210213-9
- nod2 (nucleotide-binding oligomerization domain containing 2): (leukocyte increased amount) nod2<mss13/mss13> ZDB-PUB-210401-13
- pik3c3 (phosphatidylinositol 3-kinase, catalytic subunit type 3): (lacks parts or has fewer parts of type intestinal villus) pik3c3<zf2160/zf2160> ZDB-PUB-180708-1; (lacks parts or has fewer parts of type intestinal villus) pik3c3<zf2161/zf2161> ZDB-PUB-180708-1
- ptbp1a (polypyrimidine tract binding protein 1a): (lacks parts or has fewer parts of type intestinal villus) ptbp1a<p50ada/p50ada> (AB) ZDB-PUB-090217-11; (muscle degenerate) ptbp1a<p50ada/p50ada> (AB) ZDB-PUB-090217-11; (muscle degenerate) ptbp1a<p50ada/p50ada> (TU) ZDB-PUB-090217-11; 1 more
- pwp2h (PWP2 small subunit processome component): (decreased size) pwp2h<s450/s450>; pwp2h<s927/s927> ZDB-PUB-130308-3; (decreased size) pwp2h<s450/s450>; s854Tg ZDB-PUB-130308-3; (decreased size) pwp2h<s927/s927> ZDB-PUB-130308-3
- rab11fip5b (RAB11 family interacting protein 5b (class I)): (microvillus decreased length) rab11fip5b<co40/co40> ZDB-PUB-201002-158
- rcl1 (RNA terminal phosphate cyclase-like 1): (decreased distribution) rcl1<hi2452Tg/hi2452Tg> (AB) ZDB-PUB-210522-5
- rnpc3 (RNA-binding region (RNP1, RRM) containing 3): (decreased size) rnpc3<s846/s846> ZDB-PUB-140429-11
- slc39a11 (solute carrier family 39, member 11): (intestinal villus decreased ratio intestinal bulb) slc39a11<zju41/zju41> ZDB-PUB-240808-10
- sox10 (SRY-box transcription factor 10): (pH reduction increased frequency) sox10<t3/t3> ZDB-PUB-220211-11; (regulation of pH decreased process quality) sox10<t3/t3> ZDB-PUB-220211-11
- tspan4a (tetraspanin 4a): (decreased size) tspan4a<tsu2cd/tsu2cd> ZDB-PUB-190803-9; (morphology) tspan4a<tsu2cd/tsu2cd> ZDB-PUB-190803-9
- tspan6 (tetraspanin 6): (decreased size) tspan6<tsu10ci/tsu10ci> ZDB-PUB-190803-9; (morphology) tspan6<tsu10ci/tsu10ci> ZDB-PUB-190803-9
- ttc7a (tetratricopeptide repeat domain 7A): (neuromuscular junction decreased amount) ttc7a<zf3351/zf3351> ZDB-PUB-191120-12; (peristalsis process quality) ttc7a<zf3351/zf3351> ZDB-PUB-191120-12; (lumen decreased width) ttc7a<zf3351/zf3351> ZDB-PUB-191120-12; 4 more
- uhrf1 (ubiquitin-like with PHD and ring finger domains 1): (enteric neuron decreased amount) uhrf1<b1115/+>; uhrf1<hi272Tg/+> ZDB-PUB-200515-13; (enteric neuron decreased amount) uhrf1<b1115/b1115>; w37Tg ZDB-PUB-200515-13; (nitrergic neuron decreased amount) uhrf1<b1115/b1115> ZDB-PUB-200515-13; 3 more
- unc45a (unc-45 myosin chaperone A): (morphology) unc45a<tr12/tr12> ZDB-PUB-181212-31
- urb1 (URB1 ribosome biogenesis homolog): (decreased distribution) urb1<cq31/cq31>; cq32Tg ZDB-PUB-171219-3; (decreased size) urb1<cq31/cq31>; cq32Tg ZDB-PUB-171219-3

Further genes annotated to more specific terms (2):
nr3c1, ezh2

Identifier: ZFA:0001076
Synonyms:  pseudogaster ; anterior intestine
Parent terms: is a anatomical entity; is a multi-tissue structure; part of intestine
Child terms with annotated genes: intestinal bulb epithelium (9)
